Organism: Rattus norvegicus
Source: Gene Ontology annotations
Aspect: biological process
Evidence codes: ISO sequence orthology

Genes annotated directly (1):
- Cyp4f40 (cytochrome P450, family 4, subfamily f, polypeptide 40): involved in, ISO

GO term: menaquinone catabolic process
The chemical reactions and pathways resulting in the breakdown of menaquinones, any of the quinone-derived compounds synthesized by intestinal bacteria. Structurally, menaquinones consist of a methylated naphthoquinone ring structure and side chains composed of a variable number of unsaturated isoprenoid residues. Menaquinones have vitamin K activity and are known as vitamin K2.
Identifier: GO:0042361
Synonyms: menaquinone breakdown; menaquinone catabolism; menaquinone degradation; menatetrenone catabolic process; menatetrenone catabolism; multiprenylmenaquinone catabolic process
Parent terms: is a menaquinone metabolic process; is a ketone catabolic process
